Organism: Xenopus tropicalis
Source: Alliance of Genome Resources disease annotations
Evidence codes: IEA electronic annotation

Associated genes (1):
- irf8 (interferon regulatory factor 8): implicated via orthology, IEA based on Irf8 (Mmu)

Disease: familial chronic myelocytic leukemia-like syndrome
A chronic myeloid leukemia characterized by chronic myelocytic leukemia in early infancy and absence of the BCR/ABL fusion gene (Philadelphia chromosome).
Identifier: DOID:0060761
Synonyms: Cml-Like Syndrome, Familial
Parent terms: is a chronic myeloid leukemia; is a Hereditary Neoplastic Syndromes
